PMC6547541-13059 2019 1713 MOESM2 ESM.xlsx-Betw DN-Unnamed 26
Homo sapiens, Enrichr library Rummagene signatures

Study: PMC6547541
Set type: gene sets mined from supplementary tables of open-access papers
Resource: https://rummagene.com/

Labelled down (266):
BUD23, CAMK1D, CAVIN1, CC2D1A, CCNH, CDK9, CDX2, CIC, CLCN6, CRK, CTHRC1, CTNNA2, CTNNBIP1, CTNND1, CX3CL1, CXXC5, DDX5, DIDO1, DLK1, DNAJA2, DNAJC1, DNM2, DVL3, E2F1, E2F7,
EGLN2, EIF4E2, EIF4H, ELK3, ENC1, ERBB2, ERF, ERG, ERH, ESR1, ESRP2, ESRRA, ETS1, F2RL1, FEV, FHL3, FKBP8, FLII, GATA2, GCSH, GHSR, GREM2, GRIN2A, GTF2H4, GTF2IRD1,
H1-2, HAMP, HAP1, HEXIM1, HEYL, HGS, HIF1A, HMGA1, HNRNPC, HNRNPCL1, HNRNPCL2, HNRNPCL4, HNRNPUL1, HSF1, HSPA8, IGF2, INPPL1, INSM1, IRAK1, IRF5, JUN, JUP, KARS1, KCNH1, KCNS3,
KHSRP, KLHDC8A, LAMA2, LBH, LDHA, LEPR, LMNA, LSM14A, MAGED2, MAN2B1, MAP3K5, MATR3, MCM3, MECP2, MECR, MED1, MED12, MED15, MGP, MICAL2, MKNK2, MMP2, MNDA, MNT, MORF4L2,
MPZL1, MSX2, MTA2, MYBBP1A, MYD88, MYO1C, MYT1L, NAA60, NCOA4, NEK4, NEUROD1, NFE2L2, NFKB2, NFKBIL1, NME1-NME2, NME2, NME2P1, NOTCH3, NPNT, NR1H2, NR1H4, NR5A2, NSD3, NSG2, NUCLEOLIN,
NUP85, NUP88, OLFM1, OTUD7B, OVOL1, PARP10, PAWR, PBX1, PCSK1, PHYHD1, PIEZO1, PIGS, PIH1D1, PIM1, PINK1, PIP4P2, PIR, PIWIL2, PKHD1, PLA2G10, PLCB4, PNMA2, PNRC1, POLD1, POLD4,
POLDIP3, POLR2A, POLR2H, PPRC1, PRKAR1A, PRKRA, PRLR, PROSER1, PRRX1, PSMB10, PSMD2, PSMD3, PSMD7, PTPN22, PYHIN1, RAB11B, RAB27A, RAB2A, RAB6A, RAB6C, RAB6D, RALA, RALY, RASD1, RBM14,
RBM14-RBM4, RBM15B, RBM39, REL, RELA, RHOG, RNF144A, RNF40, RPS2, RPS23, RTF1, RUNX1, RUVBL2, S1PR3, SAFB, SAP18, SAV1, SCRT1, SDF2, SDF4, SEPHS2, SFPQ, SFRP5, SHROOM3, SIGMAR1,
SIX2, SKP1, SLC12A7, SLC22A16, SLC4A2, SLC6A17, SLC9A1, SMAD1, SMAD6, SMARCA4, SMARCB1, SMARCC1, SMO, SNCA, SNRNP70, SNX6, SOD2, SPOP, SRCAP, SREBF2, SRPK1, SRSF8, SRSF9, SSB, SUPT4H1,
SYT13, SZT2, TADA3, TAF11, TAF6, TAPBP, TCF3, TCIRG1, TFE3, TGIF1, TGIF2, TICAM1, TMEM203, TMEM45B, TP53INP2, TRIM25, TRIM26, TRIM32, TRIM38, TRIM9, TRPV4, TUBB4A, TXNL1, UBAP2, VPS72,
WWC1, XRCC6, YAP1, YTHDF2, YWHAQ, ZBTB42, ZBTB7A, ZC3H12A, ZMIZ2, ZNF205, ZNF207, ZNF444, ZNF524, ZNF593, ZNF710, ZNF880
